# intraciliary transport particle B

Organism: Homo sapiens
Source: Gene Ontology annotations
Aspect: cellular component
Evidence codes: IBA biological aspect of ancestor; IDA direct assay; IEA electronic annotation; IPI physical interaction; ISS sequence or structural similarity

The larger subcomplex of the intraciliary transport particle; characterized complexes have molecular weights around 550 kDa.

Genes annotated directly (18):
- IFT80 (intraflagellar transport 80): part of, IPI PMID:26980730; ISS; IBA; IEA
- IFT20 (intraflagellar transport 20): part of, IPI PMID:26980730; ISS; IEA
- IFT172 (intraflagellar transport 172): part of, IPI PMID:26980730; ISS; IBA; IEA
- IFT81 (intraflagellar transport 81): part of, IPI PMID:26980730; IEA; ISS; IBA
- IFT52 (intraflagellar transport 52): part of, IPI PMID:26980730; ISS; IBA; IEA
- IFT25 (intraflagellar transport 25): part of, IPI PMID:26980730; IEA; ISS; IBA
- IFT46 (intraflagellar transport 46): part of, IPI PMID:26980730; ISS; IBA; IEA
- IFT88 (intraflagellar transport 88): part of, IPI PMID:26980730; ISS; IEA
- IFT56 (intraflagellar transport 56): part of, IPI PMID:26980730; ISS; IBA; IEA
- IFT57 (intraflagellar transport 57): part of, IPI PMID:26980730; ISS; IBA; IEA
- IFT70A (intraflagellar transport 70A): part of, IBA; IEA
- IFT70B (intraflagellar transport 70B): part of, IPI PMID:26980730; IBA; IEA
- IFT27 (intraflagellar transport 27): part of, IDA PMID:25443296; IPI PMID:26980730; IDA PMID:40384633; ISS; 2 more
- IFT22 (intraflagellar transport 22): part of, IPI PMID:26980730; ISS; IEA
- IFT74 (intraflagellar transport 74): part of, IPI PMID:26980730; IEA; ISS; IBA
- IFT38 (intraflagellar transport 38): part of, IDA PMID:26980730; IPI PMID:26980730; IBA; IEA
- UBXN10 (UBX domain protein 10): colocalizes with, IDA PMID:26389662
- IFT54 (intraflagellar transport 54): part of, IPI PMID:26980730; ISS; IBA; IEA

Shown not to apply (1):
- TRIM59 (tripartite motif containing 59): part of, IBA

Identifier: GO:0030992
Synonyms: intraflagellar transport complex B; intraflagellar transport particle B
Parent terms: is a protein-containing complex; part of intraciliary transport particle
